Organism: Mus musculus
Source: Gene Ontology annotations
Aspect: molecular function
Evidence codes: IEA electronic annotation; ISO sequence orthology; ISS sequence or structural similarity

Genes annotated directly (3):
- Alkbh7 (alkB homolog 7): enables, ISS; ISO
- Alkbh1 (alkB homolog 1, histone H2A dioxygenase): enables, ISS; IEA; ISO
- Fto (FTO alpha-ketoglutarate dependent dioxygenase): enables, ISS; IEA; ISO

GO term: tRNA demethylase activity
Catalysis of the removal of a methyl group from one or more positions within a tRNA molecule.
Identifier: GO:1990984
Parent terms: is a oxidative RNA demethylase activity; is a catalytic activity, acting on a tRNA
